Organism: Homo sapiens
Source: Harmonizome dataset COSMIC Cell Line Gene CNV Profiles
Set type: cell line
Association: gene-cell line associations by copy number variation of gene across cell lines
Measurement: copy number variation by microarray

High copy number (3):
- MYCN (MYCN proto-oncogene, bHLH transcription factor)
- MYCNOS (MYCN opposite strand)
- SNORA40 (small nucleolar RNA, H/ACA box 40)

Low copy number (2):
RHD CES1P1

Gene set: NH-12
A immortal somatic nervous system-derived cell line cell that has the characteristics: Human cell line derived from neuroblastoma. TKG0448(Deposited from Tohoku Univ.). (Cell Line Ontology, CLO_0050267)
